Organism: Sus scrofa
Source: miEAA, miRBase High confidence mature

microRNAs (56):
ssc-miR-199a-3p, ssc-miR-148a-5p, ssc-miR-455-3p, ssc-miR-202-5p, ssc-miR-199b-5p, ssc-miR-455-5p, ssc-miR-202-3p, ssc-miR-30a-5p, ssc-miR-126-5p, ssc-miR-214-5p, ssc-miR-21-5p, ssc-miR-542-5p, ssc-miR-500-3p, ssc-miR-151-3p, ssc-miR-27b-5p, ssc-miR-27b-3p, ssc-miR-21-3p, ssc-miR-365-5p, ssc-miR-30e-3p, ssc-miR-574-5p, ssc-miR-22-3p, ssc-miR-214-3p, ssc-miR-708-3p, ssc-miR-708-5p, ssc-miR-28-3p,
ssc-miR-500-5p, ssc-miR-423-3p, ssc-miR-28-5p, ssc-miR-574-3p, ssc-miR-374a-3p, ssc-miR-142-5p, ssc-miR-374a-5p, ssc-miR-145-5p, ssc-miR-24-1-5p, ssc-miR-199a-5p, ssc-miR-140-5p, ssc-miR-148a-3p, ssc-miR-126-3p, ssc-miR-99a-3p, ssc-miR-30e-5p, ssc-miR-30a-3p, ssc-miR-99a-5p, ssc-miR-542-3p, ssc-miR-142-3p, ssc-miR-22-5p, ssc-miR-151-5p, ssc-miR-143-5p, ssc-miR-143-3p, ssc-miR-24-3p, ssc-miR-423-5p,
ssc-miR-199b-3p, ssc-miR-140-3p, ssc-miR-425-5p, ssc-miR-425-3p, ssc-miR-145-3p, ssc-miR-365-3p

microRNA set: High confidence set
